# PMC2743399__F3

Organism: Homo sapiens
Source: Harmonizome dataset PFOCR Pathway Figure Associations 2023
Set type: pathway

Improved readability and performance with multi-scale information integrated in pathway visualization using metagraph (Pathway Figure Optical Character Recognition, )

Genes (34):
APH1A ATF2 CHRD CREBBP CTBP1 DCN DLL3 DTX2 DVL1 FAS FST GRB2 GSK3B HDAC1 HES1 JAG1 JUND LFNG MAML3 MAPKAPK5 NCOR2 NFATC2 NOG NOTCH1 NUMB
PSEN1 PSENEN RASA1 RASA2 RBX1 RHOA SMAD4 SNW1 WIF1

Study: PMC2743399
Link: https://pfocr.wikipathways.org/figures/PMC2743399__F3.html
